microRNA set: PHF19
Species: Homo sapiens
Database: miEAA, miRTarBase mature

microRNAs (96):
- hsa-miR-6847-5p
- hsa-miR-548t-3p
- hsa-miR-6828-5p
- hsa-miR-548aq-3p
- hsa-miR-3974
- hsa-miR-6756-5p
- hsa-miR-15b-5p
- hsa-miR-548aj-3p
- hsa-miR-34a-5p
- hsa-miR-6766-5p
- hsa-miR-659-3p
- hsa-miR-1470
- hsa-miR-548ae-3p
- hsa-miR-15a-5p
- hsa-miR-96-5p
- hsa-miR-5001-5p
- hsa-miR-642a-5p
- hsa-miR-7974
- hsa-miR-6745
- hsa-miR-4492
- hsa-miR-548bb-3p
- hsa-miR-363-5p
- hsa-miR-6859-5p
- hsa-miR-4667-3p
- hsa-miR-4660
- hsa-miR-4656
- hsa-miR-6748-5p
- hsa-miR-548ac
- hsa-miR-7150
- hsa-miR-4490
- hsa-miR-548am-3p
- hsa-miR-1273h-3p
- hsa-miR-6887-3p
- hsa-miR-34c-5p
- hsa-miR-3125
- hsa-miR-4755-5p
- hsa-miR-548e-5p
- hsa-miR-4469
- hsa-miR-5047
- hsa-miR-4796-3p
- hsa-miR-193b-3p
- hsa-miR-497-5p
- hsa-miR-4675
- hsa-miR-6511a-5p
- hsa-miR-4715-5p
- hsa-miR-1301-3p
- hsa-miR-762
- hsa-miR-3126-3p
- hsa-miR-2276-5p
- hsa-miR-3916
- hsa-miR-4640-3p
- hsa-miR-548ah-3p
- hsa-miR-218-5p
- hsa-miR-548x-3p
- hsa-miR-6892-3p
- hsa-miR-4771
- hsa-miR-4774-5p
- hsa-miR-548au-3p
- hsa-miR-449b-5p
- hsa-miR-548d-3p
- hsa-miR-5006-3p
- hsa-miR-4483
- hsa-miR-218-1-3p
- hsa-miR-124-3p
- hsa-miR-4781-3p
- hsa-miR-3166
- hsa-miR-548j-3p
- hsa-miR-449a
- hsa-miR-548aa
- hsa-miR-195-5p
- hsa-miR-92b-3p
- hsa-miR-1293
- hsa-miR-1245b-3p
- hsa-miR-488-5p
- hsa-miR-6838-5p
- hsa-miR-548z
- hsa-miR-654-5p
- hsa-miR-4477a
- hsa-miR-541-3p
- hsa-miR-192-5p
- hsa-miR-1587
- hsa-miR-4498
- hsa-miR-103a-3p
- hsa-miR-16-5p
- hsa-miR-1827
- hsa-miR-223-3p
- hsa-miR-1910-3p
- hsa-miR-3620-5p
- hsa-miR-6829-5p
- hsa-miR-4446-5p
- hsa-miR-4741
- hsa-miR-548h-3p
- hsa-miR-424-5p
- hsa-miR-1298-3p
- hsa-miR-548ap-3p
- hsa-miR-5700
